GO term: mesenchymal cell proliferation involved in ureteric bud development
Species: Macaca mulatta
Database: Gene Ontology annotations
Description: The multiplication or reproduction of cells, resulting in the expansion of a mesenchymal cell population of the ureteric bud, that contributes to ureteric bud development.
Identifier: GO:0072138
Parent terms: is a mesenchymal cell proliferation; is a cell proliferation involved in kidney development; part of ureteric bud development
Aspect: biological process
Evidence codes: IEA electronic annotation

Genes annotated directly (2):
- GPC3 (glypican 3): involved in, IEA
- BMP2 (bone morphogenetic protein 2): involved in, IEA
